Organism: Homo sapiens
Source: TransmiR v3, ChIP-seq

Level 1: binding at a predicted promoter (2):
- hsa-mir-8089
- hsa-mir-12136

Level 2: binding at a promoter supported by high-throughput data (1):
- hsa-mir-548aa-2

Transcription factor: ZNF560 (zinc finger protein 560)
